protein phosphatase binding (GO:0019903)
Caenorhabditis elegans, WormEnrichr library GO Molecular Function AutoRIF

Set type: genes linked to the term through PubMed papers that mention both

Genes (96):
- air-2 (Aurora/IPL1-related protein kinase 2)
- brap-2 (BRCA1-associated protein homolog 2)
- brc-1 (Breast cancer type 1 susceptibility protein homolog;RING-type E3 ubiquitin transferase BRCA1)
- cash-1 (Striatin N-terminal domain-containing protein)
- cdc-25.1 (M-phase inducer phosphatase cdc-25.1)
- cdc-25.2 (M-phase inducer phosphatase;M-phase inducer phosphatase cdc-25.2)
- cnb-1 (EF-hand domain-containing protein;Protein phosphatase 2B regulatory subunit cnb-1)
- cnp-2 (Calcineurin-interacting protein 2)
- cnp-3 (Calcineurin-interacting protein 3)
- coh-3 (Rad21/Rec8-like protein C-terminal eukaryotic domain-containing protein)
- coh-4 (Rad21/Rec8-like protein C-terminal eukaryotic domain-containing protein)
- cya-1 (G2/mitotic-specific cyclin-A1)
- cya-2 (Cyclin-like domain-containing protein)
- daf-16 (Forkhead box protein O)
- daf-18 (Phosphatidylinositol 3,4,5-trisphosphate 3-phosphatase and dual-specificity protein phosphatase daf-18)
- daf-2 (Insulin-like receptor subunit beta;Protein kinase domain-containing protein;receptor protein-tyrosine kinase)
- dlk-1 (Mitogen-activated protein kinase kinase kinase dlk-1)
- dnj-11 (DnaJ homolog subfamily C member 2)
- dyn-1 (Dynamin)
- egl-1 (Programmed cell death activator egl-1)
- fbf-2 (Fem-3 mRNA-binding factor 2)
- fem-1 (Sex-determining protein fem-1)
- fem-2 (Protein phosphatase fem-2)
- fem-3 (Sex-determination protein fem-3)
- fsn-1 (F-box/SPRY domain-containing protein 1)
- gfi-1 (ET module)
- gsp-1 (Serine/threonine-protein phosphatase PP1-alpha)
- gsp-2 (Serine/threonine-protein phosphatase PP1-beta)
- gsp-3 (Serine/threonine-protein phosphatase PP1-gamma)
- gsp-4 (Serine/threonine-protein phosphatase PP1-delta)
- hlh-11 (Helix-loop-helix protein 11)
- hsp-90 (Heat shock protein 90)
- ida-1 (Receptor-type tyrosine-protein phosphatase-like ida-1)
- igdb-2 (Ig-like and fibronectin type-III domain-containing protein 2)
- lab-1 (Long arms of the bivalent protein 1)
- lem-4 (Ankyrin repeat and LEM domain-containing protein 2 homolog)
- let-502 (Rho-associated protein kinase let-502)
- let-92 (Serine/threonine-protein phosphatase 2A catalytic subunit)
- lig-4 (DNA ligase IV)
- lim-9 (LIM domain protein;LIM zinc-binding domain-containing protein;Protein espinas)
- lin-45 (Raf homolog serine/threonine-protein kinase)
- max-2 (Serine/threonine-protein kinase max-2;non-specific serine/threonine protein kinase)
- mel-11 (cGMP-dependent protein kinase interacting domain-containing protein)
- mex-5 (Zinc finger protein mex-5)
- mlc-4 (Myosin regulatory light chain)
- mpk-1 (Mitogen-activated protein kinase mpk-1)
- mpz-1 (PDZ domain-containing protein)
- mtm-1 (Phosphatidylinositol-3,5-bisphosphate 3-phosphatase mtm-1)
- mtm-6 (Phosphatidylinositol-3,5-bisphosphate 3-phosphatase MTMR6;phosphatidylinositol-3,5-bisphosphate 3-phosphatase)
- mtm-9 (Myotubularin-related protein 9)
- myo-3 (Myosin-3)
- nhr-49 (NR LBD domain-containing protein;Nuclear hormone receptor family member nhr-49)
- nhx-2 (Na(+)/H(+) exchanger protein 2)
- paa-1 (putative serine/threonine-protein phosphatase PP2A regulatory subunit)
- pag-3 (Zinc finger protein GFI1 homolog pag-3)
- pak-1 (Serine/threonine-protein kinase pak-1)
- pbo-1 (EF-hand domain-containing protein)
- pbo-4 (Na(+)/H(+) exchanger protein 7)
- piki-1 (Phosphatidylinositol 3-kinase piki-1)
- pmk-1 (Mitogen-activated protein kinase pmk-1)
- pph-5 (Serine/threonine specific protein phosphatases domain-containing protein;Serine/threonine-protein phosphatase 5)
- pph-6 (Serine/threonine-protein phosphatase 6 catalytic subunit)
- pptr-1 (Serine/threonine-protein phosphatase 2A regulatory subunit pptr-1)
- pptr-2 (Serine/threonine protein phosphatase 2A regulatory subunit)
- puf-8 (PUM-HD domain-containing protein)
- rec-8 (Meiotic recombination protein rec-8)
- rga-2 (Rho GTPase-activating protein 20)
- rhgf-2 (DH domain-containing protein)
- rho-1 (Ras-like GTP-binding protein rhoA)
- rnt-1 (Runt-related transcription factor rnt-1)
- rpm-1 (E3 ubiquitin-protein ligase rpm-1)
- rsa-1 (Serine/threonine-protein phosphatase 2A regulatory subunit rsa-1)
- rskn-1 (Putative ribosomal protein S6 kinase alpha-1;Ribosomal protein S6 kinase)
- scpl-1 (CTD small phosphatase-like protein 1)
- sek-1 (Dual specificity mitogen-activated protein kinase kinase sek-1)
- sep-1 (Separin homolog sep-1)
- ser-5 (G-protein coupled receptors family 1 profile domain-containing protein)
- sfa-1 (Branchpoint-bridging protein)
- sgo-1 (Shugoshin)
- skn-1 (BZIP domain-containing protein;Protein skinhead-1)
- smc-3 (Structural maintenance of chromosomes protein 3)
- ssup-72 (RNA polymerase II subunit A C-terminal domain phosphatase ssup-72)
- sur-6 (Serine/threonine-protein phosphatase 2A regulatory subunit sur-6)
- sydn-1 (Synaptic defective enhancer 1)
- tax-6 (Serine/threonine-protein phosphatase 2B catalytic subunit)
- ttn-1 (Ig-like domain-containing protein;Titin;Titin homolog)
- unc-22 (Twitchin;non-specific serine/threonine protein kinase)
- unc-43 (Calcium/calmodulin-dependent protein kinase II association-domain domain-containing protein;Calcium/calmodulin-dependent protein kinase type II)
- unc-44 (AO66 ankyrin;Ankyrin-2;Trans-sialidase;UNC-44;ZU5 domain-containing protein)
- unc-5 (Netrin receptor unc-5)
- unc-54 (Myosin-4)
- unc-6 (Netrin unc-6)
- unc-96 (CRE-UNC-96 protein)
- unc-97 (LIM domain-containing protein unc-97)
- vhp-1 (Tyrosine-protein phosphatase vhp-1;protein-tyrosine-phosphatase)
- vps-34 (Phosphatidylinositol 3-kinase catalytic subunit type 3)
